formamide
Homo sapiens, DSigDB

Evidence: text mining of abstracts

Genes named with it (4):
- MALAT1 (metastasis associated lung adenocarcinoma transcript 1): PMID 22892540, 21344931, 24832217, 24147593, 22196896, 23889466
- MMP8 (matrix metallopeptidase 8): PMID 21344931, 21901223, 24832217, 23889466, 23461351, 21229996
- PMP2 (peripheral myelin protein 2): PMID 21506592, 24802302, 22087875, 22305978, 21054029, 24944093
- SLC52A2 (solute carrier family 52 member 2): PMID 23200252, 21493064, 24397558, 22571451, 23770058, 21741835
